Organism: Homo sapiens
Source: ChEA3, GTEx co-expression library
Content: the 300 genes whose expression follows the factor's most closely across GTEx samples

Co-expressed genes (298):
TNFRSF13B, CLECL1, POU2AF1, CD70, BTLA, PAX5, BFSP2, SLAMF7, SLAMF1, TLR7, TNFRSF17, CLEC17A, GPR15, IKZF3, CD80, MIR155HG, P2RY10, OAS2, TNFRSF8, XXYLT1-AS2, LY75, MCOLN2, LINC01307, PLEKHG7, EBI3,
MCM2, LGALS14, IL21R, FAM111B, CSTF3-DT, CD48, RUMY4, FCER2, LINC00158, IL23R, GLYATL1B, LINC00996, SPN, STAP1, PNOC, TCL1A, MIR3142HG, TNF, CD226, ATAD5, TNFSF9, LTA, WDFY4, ZNF878, TNFSF11,
EED, RUMY2, RAD54B, AICDA, LINC01694, FCRLA, PIK3CD-AS2, TLR10, LINC01056, NEUROG2, IFIH1, LINC02539, CD40, ZNF724, CCR8, MIR5195, LPXN, PIF1, ESCO2, GCSAM, MYBL2, MKI67, BLNK, EAF2, HLA-DQA1,
GPR55, IKZF2, TTF2, TMSB4X, TMEM277P, IFNA2, LINC01749, KCNQ5-IT1, SCARNA9, BORA, HMHB1, APELA, PLCG2, CCR7, E2F7, IRF5, CD79A, HELLS, CLEC2D, RFC3, XRCC2, BCAS4, LINC01215, WNT10A, CENPM,
POLQ, STAT1, NFKBIE, RRM2, NUP210, CLNK, DEPDC1B, LINC01732, ITGA4, HMSD, ZNF318, LINC01572, MIR3681HG, TYMS, PMAIP1, EML2-AS1, TRAF1, BRCA2, NCAPD2, NUSAP1, MND1, SEMA7A, RUMY1, MTFR2, RFX3-DT,
RAD51AP1, SGO1, IFI44L, TNFRSF13C, SPIB, VASH2, OAS3, PCNA, IL4I1, AURKB, HMX3, CCDC26, IL9R, LRP8-DT, B3GNT2, ZC3H12D, OR2G6, OR2T3, WDHD1, TMPO, ORC1, EDEM1, DTL, ANKRD33B, CCNI2,
BFSP2-AS1, TEC, TSPAN33, ZCCHC7, MCM5, MAD2L1, MCM3, UBL7-DT, SNX25, EME1, FAM215A, MAP4K1, TIFA, STIL, ORC6, APOBEC3H, DLGAP4-AS1, IRAG2, PI4K2B, TMEM156, ZNF695, GINS4, ANGPTL6, TMEM131L, BUB1,
HMX2, USP18, OSTN-AS1, ALG10, FBXO5, PIM2, LINC01258, LINC01058, FAM30A, CCR6, UBR5, TLK1, MIXL1, TEX9, IFNG-AS1, CENPH, PAICS, FEN1, ENTPD1, EXO1, EIF2AK2, SEPTIN6, BTK, OGFRP1, FCRL5,
GINS2, SASS6, TOPBP1, POU2F2, PCLAF, ZGRF1, HMGB2, AP1S3, SLX4IP, OCSTAMP, KIFC1, MX1, LINC01684, DNA2, UBE2J1, CENPK, NCOA3, ZWINT, WDR76, FIRRE, PPAT, GPR174, GAPDH, APOBEC3G, CCT8,
NCAPG, RHEBL1, P2RY8, SCIMP, LMNB1, BIRC3, FANCB, ENO1, CD27, HLA-DOA, LINC00426, CDT1, SH3KBP1, RNU5A-1, PGK1, SKA1, CENPA, VRK1, EDRF1-AS1, SLAMF6, GSDME, LINC02090, ALG10B, ITGB7, ADGRF3,
RFC5, RFX5, PRIM1, SPC25, SIT1, MS4A1, HLA-DPB2, SMC2, LINC01480, TTC41P, RUFY4, HLA-DRA, RFC4, NEK6, KNTC1, HASPIN, MYO1G, SP140, LINC03040, NCAPH, PARP1, LINC01675, PGBD4, MASTL, SUZ12,
CDK1, HMMR, KIF14, TRAF3, MCM10, ETV3L, TEDC2, HVCN1, RPA3, ERCC6L, OR6S1, AHRR, CHEK1, TCF19, FANCD2, KIF11, RNGTT, DOCK2, NUP205, IRF8, HJURP, ADGRG5, APOBEC3F

Transcription factor: IRF4 (interferon regulatory factor 4)
